# CLK4 (CDC like kinase 4)

Organism: Homo sapiens
Source: KEA3, STRING library
Content: functional partners from STRING

Associated proteins (783):
A1BG-AS1, ABCA5, ABCG1, ABCG2, ABCG4, ABCG5, ABCG8, ABHD1, ABHD12, ABL1, ABL2, ABLIM3, ACIN1, ACO2, ACRBP, ACTG2, ACVR2B, AGGF1, AHCYL2, AHI1, AKAP8, AKT1, AKT2, AKT3, ALG12,
ALK, AMBRA1, ANHX, ANKHD1, ANKRA2, ANKRD10, ANKRD12, ANKRD44, ANKRD49, ANKS6, AOX1, APBB2, APIP, ARFGAP1, ARFGAP3, ARGFX, ARGLU1, ARHGAP11A, ARHGAP11B, ARID4A, ARL13B, ASB1, ASB8, ATAD2, ATAD2B,
ATG2A, ATG2B, ATG9A, ATOSA, ATP5F1E, ATP5MF, ATP6AP1, ATP6V0C, ATP6V0D1, ATP6V0D2, AURKB, AXL, BAZ2B, BCL2L12, BCLAF1, BIN1, BMP2K, BMS1, BOLL, BOP1, BRAF, BRD8, BRDT, BRIX1, BRSK1,
BRSK2, BTAF1, BTBD6, BTN1A1, BTN2A1, BTN2A2, BZW1, BZW2, C2CD4A, CAMK2B, CAND1, CC2D1A, CCNL1, CCNL2, CCNO, CCNT1, CCNT2, CCT4, CD320, CDC14A, CDC14B, CDC16, CDC20, CDC37, CDC42BPA,
CDC7, CDCA7, CDH4, CDK13, CDK15, CDK19, CDKAL1, CDKL2, CDKN1B, CDKN2A, CDKN2AIP, CDKN2C, CDKN3, CDO1, CENPK, CENPM, CENPW, CEP120, CFAP52, CHD1, CHD7, CHD9, CHMP4C, CHUK, CILK1,
CIRBP, CITED4, CKMT1A, CKMT1B, CLASRP, CLEC16A, CLEC4C, CLK1, CMTM7, CNOT6, CNOT7, CNOT8, COPG1, COPG2, COQ10A, COQ7, CPSF4, CPTP, CSE1L, CSH1, CSH2, CSHL1, CSNK1A1, CSNK1D, CSNK1E,
CSNK1G2, CSNK1G3, CSNK2A1, CSNK2A2, CSNK2B, CSTF2, CSTF2T, CTDSPL2, CTPS1, CTPS2, CWC22, CYSTM1, DAZL, DCAF10, DCAF11, DCAF7, DCP2, DDX11, DDX17, DDX49, DDX50, DELE1, DGKZ, DHX15, DMD,
DMTF1, DNAJA2, DNAJC27, DNAJC6, DPF3, DPM1, DPPA3, DPRX, DUSP1, DUSP10, DUSP11, DUSP12, DUSP13B, DUSP14, DUSP15, DUSP16, DUSP18, DUSP19, DUSP2, DUSP21, DUSP22, DUSP23, DUSP26, DUSP28, DUSP29,
DUSP3, DUSP4, DUSP5, DUSP6, DUSP7, DUSP8, DUSP9, DYRK1A, DYRK1B, DYRK2, DYRK3, DYRK4, E2F1, E2F2, E2F3, E2F4, E2F5, E2F6, EEF1G, EEF2, EFL1, EFNA2, EFTUD2, EIF3D, EIF4A2,
EIF4B, EIF4H, ELAVL1, ELAVL2, ELAVL3, ELAVL4, ELP3, ENAH, ENY2, EPC1, EPC2, EPM2A, ERCC6L, ERGIC1, F3, FAM76B, FANCM, FBXL16, FBXO42, FGGY, FLT1, FLT3, FNBP4, FRY, FRYL,
GAK, GAL, GBF1, GDF3, GFM1, GH2, GK, GK2, GK5, GLA, GLIPR2, GLTPD2, GNA11, GNAQ, GNB4, GPATCH2, GPATCH2L, GPATCH8, GPCPD1, GPR158, GPRIN1, GPS1, GRAMD2A, GRINA, GSK3A,
GSK3B, GTPBP4, H2BC21, HACE1, HASPIN, HDAC11, HDAC8, HEATR1, HEY1, HIGD2A, HNRNPA0, HNRNPA1, HNRNPA1L2, HNRNPA2B1, HNRNPA3, HNRNPAB, HNRNPC, HNRNPCL1, HNRNPCL2, HNRNPD, HNRNPDL, HNRNPH1, HNRNPH2, HNRNPLL, HNRNPM,
HOGA1, HOXB1, HSF1, HSF2, HSF4, HSFX1, HSFX2, HSPB2, IKBKB, INO80, IP6K1, IP6K2, IP6K3, IPMK, IQUB, IRX1, IRX3, ITGB3BP, IVNS1ABP, JMJD1C, JMJD6, KATNA1, KATNAL1, KATNAL2, KCNH2,
KCTD18, KDM6A, KDM6B, KHDC4, KHDRBS1, KIF20A, KIF21A, KIF21B, KLHDC1, KLHDC10, KLHDC2, KLHDC9, KLHL12, KPNA1, KPNB1, KRAS, KRIT1, KSR1, LAMC3, LEF1, LEMD3, LEUTX, LGALS4, LMNA, LMNB2,
LONRF2, LRRK2, LUC7L3, LY6G6E, LYSMD3, MAK, MANF, MAOA, MAP2K5, MAP3K1, MAP3K14, MAP3K19, MAP3K2, MAP3K3, MAP4K2, MAPK1, MAPK11, MAPK12, MAPK13, MAPK14, MAPK15, MAPK3, MAPK4, MAPK6, MAPK7,
MARCHF7, MARK1, MARK2, MAST1, MB21D2, MBNL1, MBP, MED23, MED7, MEF2A, MEF2B, MEF2C, MEF2D, MELK, METTL3, MIB1, MIB2, MINPP1, MIS12, MMGT1, MOB3C, MON2, MORC3, MPHOSPH10, MRPL57,
MRPL58, MST1R, MTF1, MTMR14, MTOR, MYBL2, MYCBP2, MYEF2, MYLK3, MYLK4, MYSM1, N4BP1, N4BP2L2, NAE1, NANOGNB, NCCRP1, NEK2, NKAIN4, NOL10, NOP16, NOP9, NT5C2, NT5DC4, NTRK1, NUP35,
NUP37, NXF1, NYAP2, OGT, P2RX2, PAAF1, PABPN1, PAQR4, PASK, PAXBP1, PCF11, PCGF5, PCMT1, PCNP, PCYOX1L, PDGFRB, PFDN1, PI3, PI4KB, PIK3C2B, PIK3C2G, PIK3CA, PIK3CD, PIKFYVE, PIM1,
PIM2, PIM3, PIP4K2C, PLK1, PLK2, PLK3, PLK4, PLK5, PLRG1, PMPCA, PNISR, PNN, POLD1, POLR1A, POLR3A, POLR3D, POLR3E, PPIL3, PPP1CA, PPP1CB, PPP1CC, PPP1R12A, PPP2CA, PPP2CB, PPP2R2A,
PPP2R5E, PPP3CB, PPP4C, PPP5C, PPP5D1P, PPP6C, PPP6R2, PPP6R3, PPWD1, PRKACA, PRKACB, PRKACG, PRKAR2B, PRKX, PRMT5, PRP4K, PRPF18, PRPF38B, PRPF39, PRPF6, PRPF8, PSMA2, PSMC1, PSMC2, PSMC5,
PSPH, PTBP2, PTEN, PTK2, PTPDC1, PTPN1, PTPN13, PTPN18, PTPN22, PTPN23, PUF60, QRSL1, RAB11A, RAB11B, RAB2A, RAB2B, RAB39A, RAB39B, RAB8B, RABEPK, RABGEF1, RALGAPA1, RALY, RALYL, RAP1GDS1,
RAP2C, RAPGEF5, RASA4, RASL12, RASSF4, RAVER1, RB1CC1, RBBP4, RBBP7, RBFOX2, RBL2, RBM10, RBM12B, RBM23, RBM25, RBM27, RBM3, RBM34, RBM39, RBM5, RBM6, RCAN1, RCAN2, RCAN3, RELB,
RELCH, REV1, RGMA, RIC1, RIPK4, RMND5B, RNASEL, RNF14, RNF145, RNPC3, RNPS1, RPAP1, RPF1, RPS6KB1, RS1, RSBN1, RSRC1, RSRC2, RSRP1, RUFY1, S1PR4, SACM1L, SARS1, SCAF4, SENP6,
SEPTIN1, SEPTIN2, SEPTIN4, SEPTIN5, SEPTIN7, SETX, SF3B1, SF3B3, SFN, SFSWAP, SH2D1A, SHPK, SHPRH, SIK3, SIMC1, SIRT1, SIRT2, SLC13A5, SLC18B1, SLC2A10, SLC2A12, SLC2A13, SLC2A6, SLC2A8, SLC35A1,
SLC35A4, SLC35B1, SLC38A2, SLC44A1, SLF1, SLIRP, SLTM, SLU7, SMTNL1, SNRNP35, SNRNP70, SNRPA1, SNRPB, SNRPE, SON, SPATS2L, SPDL1, SPI1, SPTBN4, SREK1, SRF, SRPK1, SRPK2, SRPK3, SRRM1,
SRRM2, SRRM4, SRSF1, SRSF10, SRSF11, SRSF12, SRSF2, SRSF3, SRSF4, SRSF5, SRSF6, SRSF7, SRSF9, SSH1, SSH2, SSH3, STK32B, STK32C, STK38, STK38L, STT3B, STYX, STYXL1, STYXL2, SUB1,
SUPT5H, SURF1, SYNE2, TAF1, TAF1A, TAF1L, TBCEL, TBK1, TCERG1, TCF7, TCF7L1, TCF7L2, TCP1, TDP2, TENT2, TESK1, TEX10, TG, TGFBR1, THG1L, THOC1, THRAP3, TIA1, TIAL1, TIMELESS,
TMEM158, TMEM250, TMX3, TNNI1, TNNT1, TNS1, TNS2, TNS3, TNS4, TONSL, TOPBP1, TP53RK, TPM1, TPM2, TPM3, TPM4, TPTE, TPTE2, TRA2A, TRA2B, TRAPPC8, TRIB3, TRMT13, TRNAU1AP, TRPA1,
TTC1, TTC14, TTC23, TUBB2B, TXK, TYK2, U2AF1, U2AF2, UBA3, UBE2H, UBE2J1, UBL5, UBLCP1, UNK, USP15, USP18, USP2, USP24, USP25, USP28, USP34, USP38, USP40, USP41P, USP43,
USP47, USP48, USP7, USP8, USP9X, UTRN, VAPA, VAV3, VPS13D, VPS53, VRK3, WASHC4, WBP4, WDR13, WDR27, WDR38, WDR48, WDR49, WDR5, WDR55, WDR59, WDR5B, WDR73, WDR88, WDR90,
WDTC1, WSB1, WSB2, XPO1, XRN1, YPEL5, YTHDC1, YTHDC2, YWHAB, YWHAE, YWHAG, YWHAH, YWHAQ, YWHAZ, ZBED5, ZBTB11, ZBTB22, ZC3H11A, ZC3H18, ZC3H7A, ZCCHC2, ZCRB1, ZDHHC17, ZFC3H1, ZNF12,
ZNF282, ZNF326, ZNF354A, ZNF354B, ZNF512B, ZNF655, ZNF83, ZSCAN26
